Gene set: PRKCD
Species: Homo sapiens
Database: Harmonizome dataset KEA Substrates of Kinases
Description: protein kinase C, delta. Protein kinase C (PKC) is a family of serine- and threonine-specific protein kinases that can be activated by calcium and the second messenger diacylglycerol. PKC family members phosphorylate a wide variety of protein targets and are known to be involved in diverse cellular signaling pathways. PKC family members also serve as major receptors for phorbol esters, a class of tumor promoters. Each member of the PKC family has a specific expression profile and is believed to play distinct roles in cells. The protein encoded by this gene is one of the PKC family members. Studies both in human and mice demonstrate that this kinase is involved in B cell signaling and in the regulation of growth, apoptosis, and differentiation of a variety of cell types. Alternatively spliced transcript variants encoding the same protein have been observed. [provided by RefSeq, Jul 2008] (NCBI Entrez Gene Database, 5580)
Link: http://www.ncbi.nlm.nih.gov/gene/5580
Set type: kinase
Association: substrate-kinase associations from low-throughput or high-throughput phosphoproteomics data
Measurement: association by data aggregation

Genes (113):
FLI1 VRK1 PRKD1 GSK3B DNM1L MUC1 PPP1R14B MS4A2 GNAZ GRM5 PEBP1 CREBBP DAB2 HABP4 PRKCZ RPS6KB2 EGFR YWHAB KCNJ14 NR2F6 ADD2 KLF5 EP300 BAG3 SMPD1
CYTH1 KRT8 CHN2 EIF2S1 MET TAGLN ADD1 PTPN22 RPS3 ADAM17 CAT RPS6 EEF1A1 KCNJ4 GSK3A LIMK2 GAP43 HSPB1 MEP1B TRIM28 PTPRA STAT1 RASGRP3 TNNI3 LCP1
BDKRB2 RUNX2 ADRB2 AKT3 PPP1R14A ADRA2A PA2G4 AICDA C5AR1 SDC4 G6PD SRC IRS1 MAPT NCF1 HNRNPK OPRD1 GRK2 MAPK8 PKD1 HSP90AA1 PLSCR3 HVCN1 TP73 CXCR4
NLRC4 H2BC15 HDAC5 LYN KCNJ1 YWHAZ BEST1 PRKCD DAP3 FSCN1 TRPC6 PLSCR1 ITGB7 H3C1 RAC1 TRPV4 NUMB PLCB1 NCF4 STAT3 MYBPC3 CHAT SHC1 PXN TBL1XR1
PLD2 CYBA FAS PRKDC ELAVL1 PIP5K1B ITGB2 NFE2L2 ENOX2 IL6ST LCK TP53 YWHAH
